Gene list: Sox17 (mouse)
Species: Mus musculus
Database: Enrichr library TRANSFAC and JASPAR PWMs
Set type: genes with a predicted binding motif of a transcription factor near the promoter
Resource: http://jaspar.genereg.net/html/DOWNLOAD/

Genes (499):
0610030E20Rik 1700001O22Rik 1700018B08Rik 1700048O20Rik 3110099E03Rik 4921511C20Rik 4930503B20Rik 4930503L19Rik 4930526I15Rik A430033K04Rik AA986860 Aadacl4fm2 Abcb10 Abcd1 Ablim1 Acin1 Acox3 Acsl4 Acsl6 Acss2 Actg2 Adam2 Adamts6 Add3 Adipoq
AI182371 Aimp1 Akap1 Aldh1l1 Aldh2 Aldh7a1 Als2 Amz2 Anp32a Anpep Aox2 Aox3 Apba2 Api5 Apoc1 Apol10a Arap1 Arhgap30 Arhgef26 Arl2 Arl6ip5 Armh3 Asgr1 Aste1 Asxl1
Atp6v0a2 Avl9 Avp AY358078 B3gnt2 BC021614 BC024386 Bcl2a1c Bdkrb1 Bdnf Bglap Bltp1 Bnip5 Bod1l Btnl1 Btnl6 Bub1b C1s1 C85492 Cacna2d4 Cartpt Casc3 Catsperg1 Ccdc122 Ccdc170
Ccdc39 Ccl19 Ccl28 Ccp110 Cdk15 Cenpk Cenpm Cep15 Cercam Cfap300 Cfap73 Chaserr Chct1 Chrd Chrm1 Chrna7 Chst7 Ciapin1 Clec4d Clrn1 Cnga2 Cog2 Colec11 Cox7c-ps1 Cpm
Creb3l3 Cst13 Scp2 Ctsq Ctxn1 Cul5 Cwc22rt1 Cwc22rt2 Cwc22rt3 Cwc22rt4 Cwc22rt5 Cwc22rt6 Cwc22rt7 Cxcr3 Cyp2d22 Cyp4b1-ps2 Cyp7a1 Cyth1 Dcdc2a Dchs1 Dclk3 Dctd Defb2 Defb22 Defb8
Dek Dgkq Dhrs4 Dleu7 Dlgap4 Dmc1 Dmrtc1c1 Dmrtc1c2 Dmtn Dnaaf1 Dnajc17 Dnajc18 Dnajc8 Dnase1l3 Dnase2b Dpep1 Dph6 Dsg1a Dsg1b Dtx2 Dusp28 Efs Eif6 Elavl3 Enpp5
Entrep2 Eps15 Erlin1 Exoc2 F12 Fabp9 Fam171a1 Fbxw11 Fcer1a Fgf13 Fgf18 Fgf22 Fis1 Folr1 Frmpd3 Fthl17a Fthl17d Fthl17e Fthl17f Fxr2 Fzd3 Gal3st1 Gap43 Garin4 Gask1b
Gclm Gcnt4 Ggct Ghrhr Gigyf2 Gins3 Gm10857 Gm1322 Gm5082 Gm5478 Gm5512 Gm9758 Gml2 Gng13 Gnpda1 Golt1a Gpn2 Gria4 Gstt3 Ngb H1f8 H2-M10.3 H2-M11 H2bc8 Hdac1
Hdx Heca Hnrnpk Hoxc10 Hsd3b4 Htatsf1 Hyal2 Ifi202b Ifna13 Il11ra2 Il11ra3 Il15ra Il18bp Ints6l Iqcf4 Islr Itga8 Itih4 Itprid2 Kbtbd2 Kbtbd8 Kcnab1 Kcnq4 Kctd14 Kctd17
Kif15 Kif18a Kif9 Klhl33 Klk1b1 Klk1b27 Klk1b3 Krt24 Krtap24-1 Krtap4-1 Lalba Lce1c Lcorl Ldha Lilra6 Lilrb4a Limk2 Lipn Lman2 LOC100233207 LOC100502868 Lsm12 Lypd3 Magec2 Map1b
Map3k15 Map3k19 Map3k20 Mbl2 Mccc1os Mdk Med28 Mef2a Micu3 Mir135a-1 Mir1904 MIR1937A Mir1983 Mir3095 Mir31 Mir384 Mir490 Mir684-1 Mir9-2 Mitf Mrap2 Mrps26 Mt1 Myl2 Myo18b
Ncoa7 Ndnf Ndufs8 Nedd4l Nfe2l1 Nfia Nhlrc1 Nkg7 Nmt2 Nol3 Nphs1os Npy5r Nt5c1a Ntrk2 Nudt8 Opa3 Or10ak14 Or10p22 Or11i1 Or14c41 Or1i2 Or1j18 Or1o3 Or1x2 Or2b6
Or2d3 Or2f2 Or4k49 Or52ae7 Or52e19 Or52e7 Or52h2 Or5b94 Or5b98 Or6c203 Or6c212 Or6c215 Or6c3 Or7a37 Or8b50 Or8g2 Or8h7 Or8k28 Or8k38 Or8s5 Paics Palb2 Pate5 Pcdhgb1 Pcyt1b
Pdk4 Pdlim4 Pfkfb1 Pfkfb2 Phactr3 Pim3 Pira1 Pira2 Pira7 Pkp4 Plscr5 Polb Polr1c Pot1a Ppdpf Ppm1b Ppme1 Ppp1r16b Ppp2r3c Ppt2 Prag1 Mbp Prkacb Prl2c2 Prmt9
Prodh2 Prr11 Prr16 Prss35 Psg-ps1 Psmd5 Pstpip2 Ptgfrn Ptprs Pttg1 Pycr3 R3hdm1 Rab11fip2 Rab33b Rack1 Rbm3os Rdh19 Rev1 Rexo2 Rgs9 Rhou Rmnd1 Rn4.5s Rnd3 Rnf130
Rph3al Rps2 Rrp15 Samd4b Sbf1 Sbk1 Scgb3a2 Scn1a Sctr Sdccag8 Selenoh Selenon Senp3 Serpina1f Sf3b3 Sfpq Sfxn1 Sfxn5 Sh3tc1 Siae Siah3 Sik2 Slc18a1 Slc22a2 Slc25a13
Slc4a10 Slc5a4b Slc7a2 Slfn10 Sltm Smad2 Smchd1 Smn1 Smpdl3a Snora31 Snord116 Snord116l1 Snord116l2 Snrpc Snx7 Spata9 Spef2 Spmip8 Sprr2e Sprr4 Mucl2 Sry Ssh1 Ssmem1 Ssxb1
Stx3 Sult1e1 Sun1 Sycn Tbck Tcea1 Tcea2 Tceal3 Tcf7l2 Tchhl1 Tcstv5a Tdpoz1 Teddm2 Tfb2m Them7 Tlcd5 Tm4sf5 Tmc1 Tmem135 Tmem164 Tmprss2 Tnfrsf14 Tox2 Tpsab1 Trat1
Tsr2 Tssk4 Ttc9 Tubb6 Ube2q2 Ugt2b35 Umodl1 Unc5c Unc79 Usp31 Utp20 Vamp7 Vax2 Vegfb Vim Vmn1r15 Vmn1r167 Vmn1r168 Vmn1r177 Vmn1r24 Vmn1r26 Vmn1r7 Vmn2r19 Vmn2r20 Vmn2r21
Vmn2r71 Vps41 Vsig1 Xirp2 Xpot Ypel3 Zbed5-ps Zbtb2 Zc2hc1b Zfp212 Zfp277 Zfp329 Zfp42 Zfp446 Zfp473 Zfp512b Zfp516 Zfp518a Zfp820 Zfp831 Zfp963 Zp4-ps Zscan25 Zwilch
